# PTF1A (pancreas associated transcription factor 1a)

Organism: Homo sapiens
Source: ChEA3 tissue library, adipose
Content: genes co-expressed with the factor in samples of this tissue

Co-expressed genes (300):
AQP12A REG1CP SYCN PRSS3P2 SERPINA4 AQP12B INS REG3G PNLIPRP2 REG1B REG1A SERPINI2 PRSS1 CELA3A CTRB1 CTRB2 PLA2G1B CUZD1 SPINK1 CPA1 CLPS GP2 GCG CELA3B BHLHA15
CEL PNLIP PRSS2 RP11-331F4.4 SST CPA2 AMY2A CELA2A GUCA1C PNLIPRP1 SLC39A5 CELA2B CTRC OLFM4 AQP8 GNMT IL22RA1 CELP PDIA2 KLK1 RBPJL CPB1 PRSS3P5 CLDN10 KIF12
TMEM125 KIRREL2 GJB1 AKR7A3 PPY GLS2 IAPP FOXA3 ALDOB TMPRSS2 GSTA2 CFTR BICDL2 HPN VTCN1 SLC30A2 CD24 SERPINA3 FGL1 GOLT1A OVOL2 LEFTY1 NR0B2 KCNK16 PRR15L
FAAH2 CASR G6PC2 GATM DPEP1 AMBP CHGA MNX1 TMEM52 PRSS3P1 CTRL SFRP5 BSPRY RAP1GAP TRPV6 BRSK2 CRYBA2 CAMSAP3 HGD CRB3 CLDN3 CFC1 RP11-569D9.5 CLDN4 RP11-407N17.3
KDF1 MFSD6L RP11-709P2.1 EPCAM AC068831.17 KRTCAP3 RP11-468N14.5 ERICH5 TACSTD2 ALB SCGB2A1 FAM3B KCNJ16 RORC ELMO3 PROM1 SLC43A1 CHRM3 LARGE2 LLGL2 MYLK2 PRSS8 TMED11P SPINT1 SMIM22
TM4SF4 RHOV NRTN SERPINA6 EPO GC ARHGDIG RP11-680E19.2 TECPR1 PRSS16 NPHS1 ELF3 PRODH2 FXYD2 CBLC TPRN SLC30A8 SLC35F3 AP1M2 RAB25 SPSB4 AC243734.1 FGFR3 ITIH4 TMED6
ERO1B ANKRD22 REG4 PAIP2B CDX2 WNK2 REG3A CLDN7 UNC5CL HNF4G CTNND2 HABP2 GRB7 ABCC8 EGF TRIM50 SCML2P1 SHISAL2B F11 RBP1 NKX6-1 PKHD1 NPM2 IMPA2 LAD1
KIF1A HNF1A COMTD1 PGGHG KCNJ11 MAT1A ERP27 ENTREP2 ELAPOR1 RP11-206P5.2 TTR SYT6 GGT6 INSM1 CDH1 KRT8 PCSK1N SHC2 DERL3 HEYL PDX1 RP11-407P18.1 VGF C1orf210 XBP1
NEURL3 ESRP2 UGT2B15 TMC4 SCTR RNF186 ARSL CHMP4C ESRP1 LSR RFX6 CAMK2N2 SERPINB1 HTR3A SPTBN2 GPRIN2 FA2H CHGB BNIP5 HEPACAM2 KSR1 C10orf120 DEFB1 SDHDP1 GATA4
CNKSR1 EDN3 FAM174B CCNO RBBP8NL CCDC187 ENKD1 PCP2 C1orf116 RP5-1187M17.10 EHF RIPK4 RP11-40A7.2 ZNF98 CCDC110 SLC44A3 SYTL1 TMEM70 SLC4A4 MT1H CHDH A1CF RHOXF1P3 RASSF7 NHSL3
ZNF710 TBC1D30 CXCL17 ANO9 MT1G SOWAHB ACY3 CRACR2B FFAR1 CELF3 SUSD4 PGBD5 RP11-420K14.2 P2RX1 RHOXF1P1 HOMER2 PRSS3 SLC38A8 DDIT4 NRG4 ILDR1 FBXO2 SERPINA5 FOXA2 HOOK1
RP4-809F18.1 SPINT2 SLC38A5 PDCD4 HID1 SDCBP2 DUSP26 TMEM163 PLXNA2 TPST2 TC2N SYBU KCNK5 UGT2A3 FXYD3 DLG3 BEX5 UCN3 MAPK8IP1 PRSS22 PLPP5 CEACAM6 RAMP1 PSMD6 FGFR4
